dipeptide transport
Escherichia coli K-12, Gene Ontology annotations

The directed movement of a dipeptide, a combination of two amino acids by means of a peptide (-CO-NH-) link, into, out of or within a cell, or between cells, by means of some agent such as a transporter or pore.

Identifier: GO:0042938
Parent terms: is a oligopeptide transport
Child terms with annotated genes: p-aminobenzoyl-glutamate transport (1); dipeptide transmembrane transport (20)
Aspect: biological process
Evidence codes: IBA biological aspect of ancestor; IEA electronic annotation; IMP mutant phenotype; NAS non-traceable author statement

Genes annotated directly (15):
- ddpB (putative D,D-dipeptide ABC transporter membrane subunit DdpB): involved in, NAS PMID:9751644
- mppA (murein tripeptide ABC transporter periplasmic binding protein): involved in, NAS PMID:16905647
- ddpA (putative D,D-dipeptide ABC transporter periplasmic binding protein): involved in, NAS PMID:9751644; IBA
- dppF (dipeptide ABC transporter ATP binding subunit DppF): involved in, NAS PMID:11147841; NAS PMID:16905647; IEA
- dppA (dipeptide ABC transporter periplasmic binding protein): acts upstream of or within, IMP PMID:1702779; IMP PMID:1956284 | involved in, NAS PMID:11147841; IEA; IBA
- dppB (dipeptide ABC transporter membrane subunit DppB): involved in, NAS PMID:11147841; NAS PMID:16905647
- dppC (dipeptide ABC transporter membrane subunit DppC): involved in, NAS PMID:11147841; NAS PMID:16905647
- dtpB (dipeptide/tripeptide:H(+) symporter DtpB): involved in, IEA
- gsiB (glutathione ABC transporter periplasmic binding protein): involved in, IBA
- ddpD (putative D,D-dipeptide ABC transporter ATP-binding subunit DdpD): involved in, NAS PMID:9751644
- dtpA (dipeptide/tripeptide:H(+) symporter DtpA): involved in, IEA
- ddpC (putative D,D-dipeptide ABC transporter membrane subunit DdpC): involved in, NAS PMID:9751644
- ddpF (putative D,D-dipeptide ABC transporter ATP-binding subunit DdpF): involved in, NAS PMID:9751644
- dtpD (dipeptide:H(+) symporter DtpD): involved in, IEA
- dppD (dipeptide ABC transporter ATP binding subunit DppD): involved in, NAS PMID:11147841; NAS PMID:16905647

Complexes and other annotated entities (3):
- Dipeptide ABC transporter complex: involved in, NAS PMID:9751644
- Heme/dipeptide ABC transporter complex, dppA variant: involved in, NAS PMID:11147841
- Heme/dipeptide ABC transporter complex, mppA variant: involved in, NAS PMID:16905647

Further genes annotated to more specific terms (10):
abgT bcr dtpC gsiD mdtK nikB nikC sapB ydeE yeeO
